Hsp83 (Heat shock protein 83)
Drosophila melanogaster, GTRD 18.06

Method: at least one ChIP-seq meta-cluster of the factor in the promoter, -1000 to +100 bp from the transcription start site

Bound genes (2136):
128up a a6 Aasdh Aatf aay Abca3 Abcd1 Abcd3 abd-A Abd-B Abl Ac76E Acadvl AcCoAS Acn Actbeta Ada2b Ada3 Adar Adat1 Adgf-A Adgf-A2 AdipoR Adk2
Adk3 Ae2 Aef1 Afg3l2 AgmNAT Agpat1 Agpat3 Ak3 Akr1B Ald1 Aldh7A1 Alg3 Alg9 Alh Alp1 alpha-Catr alpha-Est2 alpha-Est3 alpha-Est7 alpha-Est8 alpha-Est9 alpha-Man-Ia alpha-Man-IIb alphaSnap AMPdeam
Amun ana3 Ance Ank2 AnxB10 aos AOX3 AP-1gamma Apc aph-1 app Aps apt Apt1 AQP aralar1 Arc1 Arf1 Arfrp1 ari-1 Arl4 Arl6IP1 arr Art8 aru
asf1 ash2 AsnS Asph AspRS asrij asRNA:CR42547 asRNA:CR43425 asRNA:CR43467 asRNA:CR43470 asRNA:CR43481 asRNA:CR43629 asRNA:CR43833 asRNA:CR43933 asRNA:CR43957 asRNA:CR43959 asRNA:CR44029 asRNA:CR44095 asRNA:CR44169 asRNA:CR44293 asRNA:CR44372 asRNA:CR44429 asRNA:CR44982 asRNA:CR44989 asRNA:CR45028
asRNA:CR45305 asRNA:CR45525 asRNA:CR45612 asRNA:CR45714 asRNA:CR45804 asRNA:CR45874 asRNA:CR45891 asRNA:CR46044 asRNA:CR46070 asRNA:CR46093 asRNA:CR46262 AstA-R1 Atet Atg1 Atg18a Atg18b Atg3 Atg6 ath ATP8A ATP8B Atpalpha ATPsynB ATPsynbeta ATPsynD
Atxn7 aub aus Awh axed B4 B52 bab2 barc bark baz bbg bbx Bcat bcd BCL7-like bcn92 Bdbt be beg ben bero Best1 Bet5 beta-PheRS
betaTub97EF Bhmt bi bin3 bip1 blw boi bol bon Boot bowl brk bru2 Bruce brv3 bs btd Btnd Bub1 Buffy bun bves Bx Bx42 c11.1
c12.1 c12.2 C15 C3G cad Cad86C Cad87A Cadps CAH2 CAHbeta Calr caly CaMKII cana CAP Caper Capr car cathD caup Cbs Ccdc85 CCT2 CD98hc CDase
Cdc6 Cdc7 Cdep cdi cDIP Cdk12 CDK2AP1 Cdk4 CecB ced-6 CenB1A CenG1A Cep97 Cerk Cftr CG10038 CG10055 CG10098 CG10222 CG10254 CG10265 CG10321 CG10332 CG10348 CG10353
CG10365 CG10435 CG10512 CG10565 CG10581 CG10584 CG10600 CG10602 CG10621 CG10731 CG10737 CG1074 CG10863 CG10864 CG10962 CG10984 CG1103 CG11076 CG11109 CG11178 CG11180 CG11367 CG11444 CG11523 CG11537
CG11562 CG11601 CG11617 CG11658 CG11700 CG11808 CG11837 CG11883 CG11927 CG11961 CG11964 CG11983 CG12065 CG12081 CG12107 CG12128 CG12171 CG12177 CG12219 CG12236 CG12237 CG12299 CG12384 CG12391 CG12395
CG12402 CG12520 CG12560 CG12576 CG12608 CG12655 CG12698 CG12702 CG12728 CG12730 CG12744 CG12768 CG12818 CG12895 CG12909 CG12935 CG12948 CG13004 CG13014 CG1307 CG13086 CG13088 CG13177 CG13204 CG13300
CG13314 CG13321 CG13334 CG13380 CG13506 CG1354 CG13551 CG13609 CG13630 CG13631 CG13654 CG13784 CG13868 CG13896 CG13912 CG13917 CG13982 CG14053 CG14085 CG14130 CG14207 CG14210 CG14292 CG14312 CG14322
CG14400 CG14408 CG14411 CG14434 CG14450 CG14502 CG14609 CG14629 CG14664 CG14696 CG14757 CG14762 CG14795 CG14810 CG1486 CG14907 CG14965 CG14982 CG14990 CG15082 CG15096 CG15097 CG15111 CG15118 CG1513
CG15209 CG15210 CG15211 CG1532 CG15365 CG15375 CG15404 CG15517 CG15533 CG15535 CG15601 CG15611 CG15695 CG15706 CG1571 CG15715 CG1572 CG15740 CG15784 CG15814 CG15930 CG1628 CG1637 CG1648 CG16700
CG16717 CG16787 CG16865 CG17029 CG17124 CG17224 CG17264 CG17321 CG17364 CG17544 CG17597 CG17646 CG17652 CG17681 CG17760 CG17841 CG18011 CG18081 CG1812 CG18249 CG18343 CG1835 CG18428 CG18528 CG18547
CG18809 CG1943 CG1998 CG2003 CG2162 CG2217 CG2218 CG2224 CG2604 CG2641 CG2685 CG2694 CG2747 CG2794 CG2818 CG2875 CG2887 CG2909 CG2924 CG2930 CG2991 CG2993 CG30020 CG30022 CG3009
CG30091 CG30096 CG30099 CG30105 CG30289 CG3038 CG30380 CG30389 CG30394 CG30466 CG3091 CG31098 CG31126 CG31145 CG31176 CG31211 CG31229 CG31279 CG31337 CG31436 CG31457 CG31493 CG31522 CG31612 CG31633
CG31636 CG31650 CG31674 CG31705 CG31759 CG31776 CG31777 CG31793 CG31808 CG31810 CG31955 CG32017 CG32104 CG32109 CG32115 CG32195 CG3226 CG32264 CG32301 CG32320 CG32365 CG32369 CG32425 CG32428 CG32483
CG32512 CG32547 CG32573 CG32645 CG32647 CG32679 CG32700 CG32767 CG32795 CG32812 CG3294 CG32982 CG3308 CG33080 CG33111 CG33116 CG33120 CG33144 CG33169 CG33170 CG33453 CG33460 CG33465 CG33523 CG3358
CG33679 CG3376 CG33932 CG33947 CG33981 CG33995 CG34033 CG3407 CG3408 CG34136 CG34149 CG34200 CG34203 CG34208 CG34231 CG34288 CG34290 CG34299 CG34376 CG34409 CG34417 CG3529 CG3556 CG3618 CG3625
CG3626 CG3631 CG3632 CG3638 CG3663 CG3698 CG3726 CG3735 CG3793 CG3860 CG3902 CG3918 CG3919 CG3961 CG4042 CG4119 CG4174 CG42240 CG42258 CG42260 CG42268 CG42331 CG42336 CG42340 CG42353
CG4238 CG42445 CG42488 CG42495 CG42512 CG42526 CG42542 CG42637 CG42663 CG4267 CG42673 CG42674 CG42699 CG42709 CG42740 CG42788 CG42810 CG4282 CG42837 CG4294 CG43051 CG43062 CG43191 CG43229 CG43245
CG43293 CG43367 CG43658 CG43736 CG43784 CG43796 CG43867 CG44000 CG44001 CG44286 CG44325 CG44774 CG4496 CG4502 CG45049 CG45086 CG4565 CG4592 CG4627 CG4629 CG46306 CG46310 CG46315 CG46321 CG46339
CG4679 CG4733 CG4842 CG4860 CG4927 CG4949 CG4970 CG4991 CG4995 CG5004 CG5021 CG5068 CG5087 CG5112 CG5116 CG5180 CG5181 CG5196 CG5254 CG5274 CG5292 CG5355 CG5359 CG5381 CG5439
CG5445 CG5510 CG5532 CG5535 CG5541 CG5567 CG5611 CG5639 CG5653 CG5676 CG5704 CG5707 CG5715 CG5727 CG5731 CG5805 CG5835 CG5853 CG5861 CG5946 CG5986 CG6006 CG6094 CG6106 CG6154
CG6163 CG6168 CG6287 CG6293 CG6299 CG6310 CG6324 CG6325 CG6409 CG6421 CG6424 CG6426 CG6429 CG6465 CG6550 CG6659 CG6707 CG6766 CG6847 CG6878 CG6891 CG6923 CG6928 CG6983 CG7029
CG7120 CG7149 CG7194 CG7231 CG7289 CG7341 CG7369 CG7386 CG7408 CG7453 CG7458 CG7460 CG7509 CG7530 CG7536 CG7544 CG7556 CG7600 CG7694 CG7707 CG7772 CG7778 CG7781 CG7879 CG7881
CG7889 CG7987 CG7991 CG8004 CG8010 CG8034 CG8051 CG8064 CG8066 CG8089 CG8093 CG8112 CG8173 CG8191 CG8281 CG8298 CG8306 CG8389 CG8399 CG8490 CG8516 CG8531 CG8545 CG8586 CG8617
CG8642 CG8675 CG8677 CG8738 CG8765 CG8788 CG8839 CG8925 CG8927 CG8939 CG9003 CG9008 CG9098 CG9114 CG9171 CG9175 CG9240 CG9281 CG9331 CG9338 CG9372 CG9547 CG9586 CG9706 CG9737
CG9775 CG9784 CG9902 CG9915 CG9920 CG9921 CG9945 chas Chc Chchd2 Chd64 CheB42c cher chic chico chif CHKov1 CHKov2 chm Chmp1 chn Chpf chrb Chro ci
cic Cip4 Cirl ck CkIalpha CkIIbeta Cks30A Claspin Clbn ClC-b CLIP-190 Cln7 cmet Cmtr1 cN-IIIB cnc cnn cno Cnx99A comm Coq5 cora corto COX6B COX8
Cp110 cpa cpo Cpr72Ec CR43142 CR43670 CR44003 crb CrebB Creld croc Crtc CSN6 Csp csw ct Ctl2 Ctns ctp ctrip CtsK1 cu Cubn2 cue cv-2
cyc CycB3 CycD CycH CYLD Cyp18a1 Cyp4e2 Cyp6a13 Cyp6a14 Cyp6a20 Cyp6a9 Cyp9c1 D D19A D19B D2hgdh da dac dally dap Daxx dbr dco Dcp-1 Dcps
Dd Ddrgk1 deltaCOP Dera Desat1 Dfd Dgk Dgkepsilon dgo Dgp-1 dgt5 Dh44-R2 Dhit Dhpr Dhps Dic1 DIP-epsilon disco-r dlg1 Dlg5 Dlish Dll dlp dmt DnaJ-1
DnaJ-H dnc dnr1 dnt Doc2 dod dom dor DPCoAC dpp dpr17 dpr18 dpr2 Drak Drep2 Drgx drm Droj2 Drp1 Dscam1 Dsp1 dsx dtn DUBAI dup
dUTPase dve Dyb Dyrk2 Dyrk3 Dyro Dys Dysb E(Pc) E23 E5 Eaf ec eco EcR Ect3 edl eEF1alpha1 eff Efr Egfr Eglp1 eIF2alpha eIF3a eIF3d1
eIF4E1 eIF4EHP eIF4G2 Eip63E Eip74EF Eip75B elav ema EMC4 EMC7 ems en ena EndoA Enoph Ercc1 erm ERp44 ERR esc Esyt2 et Ets96B Evi5 exex
Exn eya eyg Faa fab1 fabp FAM21 Fatp1 Fatp3 fax FBgn0003888 FBgn0014002 FBgn0019643 FBgn0021818 FBgn0026370 FBgn0028336 FBgn0028974 FBgn0028993 FBgn0030294 FBgn0033075 FBgn0033356 FBgn0033465 FBgn0035707 FBgn0036125 FBgn0036998
FBgn0037010 FBgn0039177 FBgn0040813 FBgn0050497 FBgn0053199 FBgn0082953 FBgn0086031 FBgn0259700 FBgn0260388 FBgn0260441 FBgn0261353 FBgn0261381 FBgn0262511 FBgn0265185 FBgn0265186 FBgn0266421 FBgn0266452 FBgn0266526 FBgn0267727 FBgn0267912 FBgn0284250 FBgn0285962 fbp fd102C fd96Cb
Fem-1 fend Fer3 Fhos Fic Fili Fim fipi Fkbp12 Fkbp14 fliI flr Fmr1 fng fog fok fray frj fry ftz-f1 fu Fur2 fz2 G9a GABPI
Gadd45 Galk galla-2 Galphao Galphaq Galt Gapdh1 Gapdh2 Gbeta76C gce Gdap2 geko Gel Gem2 GILT1 GILT3 Gip Gk2 gkt GlcAT-P Gli GlnRS Glut4EF Glys Gnmt
Gnpat Gnptab gol Golgin97 grh Grip84 gro grp Grp170 Gs2 gsb Gsc GstD3 GstE11 GstE12 GstE14 GstE3 GstT1 GstT3 GstZ1 Gug gw Gyc76C Gycbeta100B Gyf
H Hacd2 ham HDAC4 HDAC6 He hebe Hecw Hel25E HemK1 Hex-A HGTX hid Hil Hip1 Hira His3.3B His3:CG33866 hiw Hk Hmgcr HmgD Hmgs hog Hou
HP1c HP5 Hph hppy HPS4 Hr3 Hr4 Hr78 Hrb87F Hrs Hs6st Hsc70-3 Hsc70-4 Hsc70-5 Hsp22 Hsp26 Hsp27 Hsp60A Hsp68 Hsp83 htk ics Idgf6 Idh Idh3a
Idh3b if Ilk Ilp8 IM18 Imp inc Indy Ing3 InR IntS1 IntS6 IntS8 Invadolysin Inx2 IP3K1 Ip6k Irk1 Irp-1B IRSp53 Itpr jagn Jarid2 jdp Jheh2
JhI-26 jing jp Jupiter jvl Kal1 Kank kay Kdm5 Kebab kek4 kek5 Kif3C kin17 klar Klc Klp10A Klp31E klu kn kni knrl koi KP78a KP78b
Kpc1 Kr krimp KrT95D kug kuz l(1)G0196 l(1)G0289 l(1)G0320 l(1)G0469 l(2)k01209 l(2)k09022 l(2)k09913 l(2)k14505 l(3)04053 l(3)05822 l(3)76BDm l(3)mbn lab Lac Lam Lamp1 LanB1 LanB2 lark
lbe lbk lbl lbm Leash lectin-28C lectin-33A lilli Lim1 lin Liprin-gamma Lipt1 LManI LManII Lmpt lms lncRNA:CR32582 lncRNA:CR34335 lncRNA:CR42657 lncRNA:CR42746 lncRNA:CR43431 lncRNA:CR43493 lncRNA:CR43830 lncRNA:CR43837 lncRNA:CR43857
lncRNA:CR44016 lncRNA:CR44032 lncRNA:CR44056 lncRNA:CR44078 lncRNA:CR44092 lncRNA:CR44103 lncRNA:CR44127 lncRNA:CR44172 lncRNA:CR44284 lncRNA:CR44299 lncRNA:CR44334 lncRNA:CR44440 lncRNA:CR44499 lncRNA:CR44522 lncRNA:CR44524 lncRNA:CR44539 lncRNA:CR44545 lncRNA:CR44556 lncRNA:CR44713 lncRNA:CR44714 lncRNA:CR44715 lncRNA:CR44717 lncRNA:CR44727 lncRNA:CR44741 lncRNA:CR44759
lncRNA:CR44769 lncRNA:CR44784 lncRNA:CR44885 lncRNA:CR44904 lncRNA:CR44912 lncRNA:CR44933 lncRNA:CR44966 lncRNA:CR44974 lncRNA:CR44999 lncRNA:CR45168 lncRNA:CR45196 lncRNA:CR45217 lncRNA:CR45267 lncRNA:CR45277 lncRNA:CR45297 lncRNA:CR45298 lncRNA:CR45407 lncRNA:CR45433 lncRNA:CR45438 lncRNA:CR45474 lncRNA:CR45517 lncRNA:CR45531 lncRNA:CR45552 lncRNA:CR45582 lncRNA:CR45609
lncRNA:CR45610 lncRNA:CR45650 lncRNA:CR45678 lncRNA:CR45684 lncRNA:CR45755 lncRNA:CR45793 lncRNA:CR45938 lncRNA:CR45997 lncRNA:CR46243 Lnk LPCAT LpR2 LRP1 Lrp4 Lrr47 LSm3 LTV1 lush lute LysRS lz mab-21 Mad Mad1 mahj
Mal-B2 mam mamo MAPk-Ak2 mats mbl mbt Mcad Mcm2 Mcm7 MCPH1 Mct1 MCTS1 MCU mdy Mec2 MED10 MED25 MED31 MED4 Mef2 mei-P26 Meics Mekk1 MESK2
Mettl3 mew mfr MFS16 mgl Mgstl mh mia mim miple2 mir-2493 mir-303 mir-318 mir-4968 mir-4977 mir-4981 mir-4985 mir-982 mir-986 mir-994 mirr Mitofilin Mkrn1 mld mldr
Mmp2 mnd Mnt Mob2 Mocs1 Mocs2A Mocs2B mop Mp Mpcp2 mrj MRP mRpL13 mRpL14 mRpL22 mRpL33 mRpL35 mRpL40 mRpL52 mRpS11 mRpS18C mRpS21 mRpS6 msl-2 Msp300
Mtap mtd MTF-1 mtgo mthl1 mthl5 mthl7 Mtl Mtpalpha Mur11Da Mvb12 Mvd mxt Myc Myd88 Myo31DF MYPT-75D Naa60 NaCP60E Nadk1b NaPi-III Naprt Ncc69 ND-13A ND-15
ND-ASHI ND-B17 ND-B18 ND-MWFE ND-PDSW ND-SGDH Ndae1 Ndf Neb-cGP nebu Nedd4 nej Nelf-E nemy Nepl4 Nepl9 net NetA NetB neur Nf-YC Nhe2 Nhe3 NijA Nin
Nipsnap NKAIN nkd NLaz nmd Nmda1 nmo Nmt Nna1 nolo nop5 Nop56 norpA Nost Not11 Npc2b Nrt nrv1 nrv2 Ns1 Nsf2 Nt5b Ntan1 Ntf-2 NTPase
nub Nubp2 NUCB1 nuf Nuf2 Nufip numb Nup214 Nup37 Nup54 Nxf3 nxf4 Oat Oatp30B oc ocm Octbeta2R ogre olf186-M omd ome opa Or71a Or88a Or9a
Osbp Oscillin osp out ox OXA1L p24-1 p38b P5CDh1 P5cr-2 Pak Pal1 Parg park path pav pb pbl Pbp95 Pc PCB Pcmt pcs PDCD-5 Pdcd4
Pde9 pdgy Pdk Pdp1 PEK Pep per Pex1 Pex14 Pex16 Pex19 Pfdn5 Pgant1 Pgant4 pgc Pgd Pgi PGRP-LA PGRP-LC PGRP-LF ph-d ph-p Phb2 pho Phs
phtf PI31 Pi3K21B Pi4KIIIalpha pico Picot Pif1 PIG-Wb pigs Pink1 pinta Pisd pit Pits Pitslre Pka-R1 Pka-R2 Pkn PlexB Plod Plp pnr pod1 PolE1 polo
Polr1B Polr2I Polr3E PolZ1 Pop2 Pop4 Poxm PpD3 ppk5 Ppox PPP4R2r PpV prage PRAS40 Prip Prosap Prosbeta1 Prosbeta5 Prp16 Prp5 Prp8 Prx3 Psa Psc ptc
PTP-ER Ptp10D Ptp4E Ptp99A Pu puc pum puml Pus1 Pvf1 Pvf2 pyd pyr QC QIL1 qkr54B qm Rab18 Rab26 Rab30 Rab5 RabGGTa RabX6 Rad1 Rae1
Raf RAF2 Ranbp16 RapGAP1 raskol rau raw Rbfox1 Rcd-1 Rcd2 rdgB rdgBbeta Rdh1 rdx Reck RecQ5 ReepA REG repo retn Rfx rgn rhi rho-6 rho-7
RhoGAP19D RhoGAP68F Ric rictor Rift ringer RIOK2 Rme-8 RNaseZ RNF220 RnrS Roc2 rols Rox8 RPA1 RpL14 RpL22 RpL23A RpL24 RpL26 RpL35 RpL37-1 RpL37A RpL41 Rpn1
Rpn9 Rpp20 rpr RpS15 RpS16 RpS17 RpS27 RpS28b RpS30 RpS3A RpS4 RpS5a Rpt1 Rpt4 Rpt6 Rrp42 Rrp46 Rsbp15 Rtel1 Rtf1 Rubicon rudhira run rut rux
S6KL SAK salm Sam-S Samuel santa-maria Sap130 Sar1 Sara Sarm Sas10 sbb Sbds Sbf Sbp2 Sc2 scaRNA:MeU5-G38 SclA SclB Sclp ScpX scrib Scsalpha1 Scsalpha2 scyl
sd Sdc SdhC SdhD sdk sdt sea Sec24CD Sec31 Sec61alpha Sec61beta Sec61gamma Sec8 SelG SelR Sema1b Serinc sesB Sesn Set2 Sf3b6 Sfmbt Sfxn1-3 sgg sgll
Sgt1 Sh3beta SH3PX1 Shawn shep shf shg Shmt shn shot Shrm sicily sick Sik3 Sil1 sima sina Sirt1 Sirt4 siz Sk1 skd Skp2 sktl sky
Slc45-1 slgA slo Slob slp1 slp2 slv slx1 sm smash SMC1 SMC2 smg Smg5 Smg6 smid smp-30 SMSr Smyd4-3 sn sncRNA:128 sncRNA:641 sncRNA:CR43701 SNF4Agamma Snm1
sno Snoo snoRNA:185 snoRNA:2R:9445205 snoRNA:2R:9445410 snoRNA:CG43051-a snoRNA:Dek-a snoRNA:gcl-a snoRNA:hts-a snoRNA:M snoRNA:Me18S-C1968 snoRNA:Me28S-A1322 snoRNA:Me28S-A774a snoRNA:Me28S-A774b snoRNA:Me28S-A982a snoRNA:Me28S-C2645a snoRNA:Me28S-C2645b snoRNA:Me28S-C2645c snoRNA:Me28S-G2173 snoRNA:Me28S-G3081a snoRNA:Me28S-G3255a snoRNA:Me28S-G980 snoRNA:Me28S-U3344a snoRNA:Or-aca5 snoRNA:Psi18S-1347a
snoRNA:Psi28S-1153 snoRNA:Psi28S-1175a snoRNA:Psi28S-2622 snoRNA:Psi28S-2949 snoRNA:Psi28S-3327a snoRNA:U3:54Ab snoRNA:U49:66Da snoRNA:U49:66Db sNPF-R snRNA:U1:95Ca snRNA:U2:34ABb snRNP-U1-70K SNRPG snsl Snx1 Snx21 Snx27 Socs36E Sodh2 sog sol sowah Sox100B Sox21b SP1173
Sp212 sp3 Sp7 Spag1 spdi SpdS spg spir spirit Spn Spn28Db Spn55B Spn88Ea SppL Spps spri Spt7 sqh Sqor sqz sr Src64B SREBP srp Srp19
Srp72 SrpRbeta Srrm1 ss Ssl1 ssp2 ssp3 sta stai stau STUB1 stv stwl Su(dx) su(r) Su(var)2-10 Su(var)2-HP2 Sulf1 sut1 sv Svil Svip svp svr SWIP
Sws1 Sxl Syn1 Syn2 Syp Syx17 Syx5 Syx7 T3dh tacc TAF1B Taf4 Taf8 Taf9 Taldo Tango9 tapas Tapdelta Targ1 Targ2 Targ3 tau Tbc1d15-17 Tbce Tctp
tea tefu Teh1 Tehao tej Ten-a Tep2 Tes tey Tfb1 TfIIA-S TfIIEalpha Thor Tig Tim17b1 Timp tko Tl Tlk Tmep tmod tna Tnpo Tob toc
tok Tollo Tom40 Tom7 Top1 Top3beta tow toy TppII trbd trbl Treh Trf2 trio Trmt112 tRNA:Ala-AGC-2-1 tRNA:Ala-AGC-2-11 tRNA:Ala-AGC-2-8 tRNA:Ala-CGC-1-2 tRNA:Ala-CGC-1-3 tRNA:Arg-ACG-1-3 tRNA:Arg-ACG-1-4 tRNA:Arg-CCT-1-2 tRNA:Arg-CCT-1-3 tRNA:Arg-TCG-2-2
tRNA:Arg-TCG-2-4 tRNA:Arg-TCT-1-1 tRNA:Asn-GTT-1-10 tRNA:Asn-GTT-1-7 tRNA:Asn-GTT-1-8 tRNA:Asp-GTC-1-3 tRNA:Asp-GTC-1-8 tRNA:Asp-GTC-2-1 tRNA:Cys-GCA-2-1 tRNA:Gln-CTG-2-4 tRNA:Gln-CTG-3-1 tRNA:Gln-TTG-1-2 tRNA:Gln-TTG-1-3 tRNA:Glu-CTC-2-3 tRNA:Glu-CTC-3-4 tRNA:Glu-CTC-3-5 tRNA:Glu-CTC-3-6 tRNA:Glu-CTC-3-7 tRNA:Glu-CTC-3-9 tRNA:Glu-TTC-1-1 tRNA:Glu-TTC-1-2 tRNA:Glu-TTC-1-5 tRNA:Gly-GCC-1-1 tRNA:Gly-TCC-1-2 tRNA:His-GTG-1-2
tRNA:His-GTG-1-3 tRNA:Ile-AAT-1-3 tRNA:Ile-AAT-1-4 tRNA:Ile-AAT-1-5 tRNA:Ile-AAT-1-6 tRNA:Ile-AAT-1-8 tRNA:Ile-AAT-2-1Psi tRNA:iMet-CAT-1-4 tRNA:iMet-CAT-1-5 tRNA:Leu-AAG-1-1 tRNA:Leu-AAG-1-3 tRNA:Leu-CAA-2-1 tRNA:Leu-CAA-2-3 tRNA:Leu-CAG-1-1 tRNA:Leu-TAA-4-1 tRNA:Leu-TAG-1-1 tRNA:Leu-TAG-1-2 tRNA:Lys-CTT-1-3 tRNA:Lys-CTT-1-4 tRNA:Lys-CTT-1-5 tRNA:Lys-CTT-2-1Psi tRNA:Lys-TTT-1-1 tRNA:Lys-TTT-2-1 tRNA:Met-CAT-1-1 tRNA:Phe-GAA-1-4
tRNA:Phe-GAA-1-5 tRNA:Phe-GAA-1-6 tRNA:Pro-AGG-1-2 tRNA:Pro-AGG-1-4 tRNA:Pro-CGG-2-3 tRNA:Pro-TGG-1-5 tRNA:Ser-AGA-2-4 tRNA:Ser-CGA-1-4 tRNA:Ser-TGA-1-1 tRNA:Ser-TGA-2-1 tRNA:Thr-AGT-1-2 tRNA:Thr-AGT-1-4 tRNA:Thr-AGT-1-7 tRNA:Thr-AGT-2-1 tRNA:Thr-CGT-1-1 tRNA:Thr-CGT-1-2 tRNA:Thr-CGT-1-3 tRNA:Thr-TGT-2-1 tRNA:Thr-TGT-2-3 tRNA:Trp-CCA-2-4 tRNA:Trp-CCA-2-5 tRNA:Trp-CCA-2-6 tRNA:Tyr-GTA-1-4 tRNA:Val-AAC-2-1 tRNA:Val-AAC-2-2
Trp1 Trpm Trx2 Trxr1 Tsf3 Tsp26A Tsp42Ef Tsp66E Tsp86D Tsp96F Tsr1 Ttc19 Ttc7 ttk TTLL12 TTLL4B tty tub tud tup twr tws tx tzn Uba5
UbcE2M Ube3a Ube4A Ube4B Ubi-p63E Uch-L5 Uck Ufc1 Ufd1 Ufd4 Ufl1 UGP Ugt302C1 Ugt302E1 Ugt302K1 Ugt317A1 Ugt35A1 Ugt36A1 Uhg1 Uhg3 Uhg4 UK114 Ulp1 Unc-115a unc-5
uncNacbeta unpg Unr upd2 upd3 Upf2 UQCR-Q Usp1 Usp47 Usp7 Uxs Vav velo vg Vha14-1 Vha16-5 VhaAC45 vib vig Vml vn Vps35 Vps37B Vps4 vret
vri Vrp1 vsg Vsx1 Vsx2 Vti1a vvl wapl WASp wcy wde Wdr62 Wdr81 wech Wee1 wg wgn whd wit wkd wnd Wnt5 wrd wuho wus
xit XNP yem yin YME1L yps yrt Zdhhc8 ZnT77C zormin zpg
